Pseudomonas sp. WBC-3: curated Gene Ontology annotations
Source: UniProt-GOA
Evidence codes: EXP inferred from experiment; IDA direct assay

generation of precursor metabolites and energy (biological process, GO:0006091)
- pnpB (p-benzoquinone reductase): involved in, IDA PMID:19218392
- pnpA (Para-nitrophenol 4-monooxygenase): involved in, IDA PMID:19218392

NAD(P)H dehydrogenase (quinone) activity (molecular function, GO:0003955)
- pnpB: enables, IDA PMID:19218392

monooxygenase activity (molecular function, GO:0004497)
- pnpA: enables, IDA PMID:19218392

p-benzoquinone reductase (NADPH) activity (molecular function, GO:0018541)
- pnpB: enables, EXP PMID:19218392
